Organism: Caenorhabditis elegans
Source: Gene Ontology annotations
Aspect: biological process
Evidence codes: IBA biological aspect of ancestor; IEA electronic annotation; IGI genetic interaction; IMP mutant phenotype; NAS non-traceable author statement

Genes annotated directly (9):
- ain-1 (ALG-1 INteracting protein): involved in, IGI with ain-2 PMID:19131968
- ain-2 (ALG-1): involved in, IGI with ain-1 PMID:19131968
- let-711 (CCR4-NOT transcription complex subunit let-711): involved in, IMP PMID:18692039
- ncbp-1 (Nuclear cap-binding protein subunit 1): involved in, NAS PMID:24354960
- ncbp-2 (Nuclear cap-binding protein subunit 2): involved in, NAS PMID:24354960; IBA
- smg-2 (Regulator of nonsense transcripts 1): involved in, IMP PMID:23828042
- smgl-1 (Neuroblastoma-amplified sequence): involved in, IMP PMID:23828042
- smgl-2 (ATP-dependent RNA helicase DHX34): involved in, IMP PMID:23828042
- xrn-1 (5'-3' exoribonuclease 1): involved in, IEA; IBA

Genes annotated directly: involved in, IEA (6):
dis-3, exos-4.1, disl-2, lsm-4, lsm-7, lsm-1

Genes annotated directly: involved in, IBA (15):
F10E7.5, Y47H10A.5, M01G12.9, exos-3, exos-2, dom-3, C37H5.14, F07H5.10, Y47H10A.4, xrn-2, Y47H10A.3, eol-1, M01G12.14, ttc-37, M01G12.7

Complexes and other annotated entities (1):
- Nuclear cap-binding complex: involved in, NAS PMID:24354960

Further genes annotated to more specific terms (62):
mex-1, Y116A8C.20, ccch-2, ccch-5, tiar-1, pelo-1, exos-9, tiar-2, dcap-2, prp-19, rnp-4, smg-5, dcs-1, pos-1, smg-8, skih-2, oma-2, mex-5, ccf-1, ntl-3, Y116A8C.19, C35D6.4, exos-8, smg-3, oma-1,
ccch-1, pde-12, ntl-4, crn-5, smg-1, ntl-2.1, ntl-11, exos-7, F38C2.7, panl-3, rle-1, dcap-1, ntl-9, smg-6, parn-1, sup-46, ZK1248.15, panl-2, crn-3, F33D11.10, exos-1, hel-1, smg-9, Y60A9.3, mex-6,
ntl-2.2, patr-1, ccr-4, edc-3, smg-4, exos-4.2, mag-1, gla-3, moe-3, pie-1, dct-13, edc-4

GO term: nuclear-transcribed mRNA catabolic process
The chemical reactions and pathways resulting in the breakdown of nuclear-transcribed mRNAs in eukaryotic cells.
Identifier: GO:0000956
Synonyms: nuclear mRNA breakdown; nuclear mRNA catabolism; nuclear mRNA degradation
Parent terms: is a mRNA catabolic process
Child terms with annotated genes: nuclear-transcribed mRNA catabolic process, nonsense-mediated decay (15); nuclear-transcribed mRNA catabolic process, deadenylation-dependent decay (36); nuclear-transcribed mRNA poly(A) tail shortening (31); deadenylation-dependent decapping of nuclear-transcribed mRNA (4); nuclear-transcribed mRNA catabolic process, deadenylation-independent decay (4); nuclear-transcribed mRNA catabolic process, non-stop decay (2); nuclear-transcribed mRNA catabolic process, no-go decay (1); nuclear mRNA surveillance (15); histone mRNA catabolic process (1)
